# GO0007494 midgut development

Organism: Rattus norvegicus
Source: miEAA, miRWalk GO mature

microRNAs (2):
- rno-miR-27b-3p
- rno-miR-27a-3p
